Organism: Sus scrofa
Source: Gene Ontology annotations
Aspect: biological process
Evidence codes: IBA biological aspect of ancestor; IEA electronic annotation; ISS sequence or structural similarity

Genes annotated directly (8):
- RNF8 (ring finger protein 8): involved in, IEA; IBA
- ATM (ATM serine/threonine kinase): involved in, IBA; IEA; ISS
- HMGB1 (high mobility group box 1): involved in, ISS
- VCP (valosin containing protein): involved in, IEA; ISS
- TRIP13 (thyroid hormone receptor interactor 13): involved in, ISS
- RAD50: involved in, IEA; IBA
- UIMC1 (ubiquitin interaction motif containing 1): involved in, IEA; IBA; ISS
- APLF (aprataxin and PNKP like factor): involved in, IEA; IBA

Genes annotated directly: involved in, IEA (34):
ABRAXAS1 ACTR5 BRCA1 BRCA2 BRCC3 CHEK2 DTX3L ERCC1 EXD2 EYA1 EYA3 GGN HELLS INO80 KAT5 LIG4 MAD2L2 MEIOC MRE11 MUS81 NBN NHEJ1 PARP9 PLK1 POLQ
RNF168 SETX SIRT6 SMC5 SMC6 SMCHD1 WRN XRCC1 XRCC5

Genes annotated directly: involved in, IBA; IEA (11):
ATR, BABAM1, BABAM2, EME1, EME2, HPF1, LIG3, MTA1, PARP1, PARP3, PRKDC

Genes annotated directly: involved in, IBA (10):
REC8 POLN PARP2 MPND CDCA5 CSNK2A1 A0A8D0NER3 RNF169 ZGRF1 A0A287BQB1

Further genes annotated to more specific terms (104):
A0A8W4FGL5, ANKLE1, AP5S1, ASTE1, BLM, BRD9, BRIP1, BRME1, C1H14orf39, CDC45, CDC7, DCLRE1A, DCLRE1B, DCLRE1C, DMC1, DNA2, DNTT, ERCC4, ERCC6L2, ERCC8, FANCB, FANCD2, FANCM, FBH1, FIGNL1,
FIRRM, GEN1, GINS2, GINS4, HELQ, HMCES, HMGB2, HSF2BP, HTATSF1, HUS1, INTS3, MBTD1, MCM3, MCM5, MCM7, MCM8, MCM9, MEIOB, MMS22L, NABP1, NABP2, NIPBL, NSMCE1, NSMCE2, PALB2,
PAXX, PNKP, POLB, POLL, POLM, PRPF19, PSMD14, RAD21, RAD51, RAD51AP1, RAD51B, RAD51C, RAD52, RAD54B, RAD54L, RBBP8, RECQL, RECQL4, RECQL5, REV3L, RFFL, RFWD3, RHNO1, RMI1, RMI2,
RNF138, RPA1, RPA2, RPA3, SAMHD1, SEM1, SFR1, SLX1A, SLX4, SMARCAD1, SMARCAL1, SPIDR, SWI5, SWSAP1, TONSL, TOP3A, TOPBP1, TP53BP1, UBE2V2, UVRAG, WDR48, XRCC2, XRCC3, XRCC6, ZBTB7A,
ZCWPW1, ZFYVE26, ZMYND8, ZSWIM7

GO term: double-strand break repair
The repair of double-strand breaks in DNA via homologous and nonhomologous mechanisms to reform a continuous DNA helix.
Identifier: GO:0006302
Parent terms: is a DNA repair
Child terms with annotated genes: double-strand break repair via homologous recombination (89); DNA double-strand break processing (14); double-strand break repair via nonhomologous end joining (38); double-strand break repair via single-strand annealing (5); mitochondrial double-strand break repair (1); double-strand break repair involved in meiotic recombination (11)
